Organism: Homo sapiens
Source: KEA3, PhosphoSitePlus 2021 library
Content: substrates from PhosphoSitePlus

Substrates (2):
- LYN (LYN proto-oncogene, Src family tyrosine kinase)
- SIRPA (signal regulatory protein alpha)

Kinase: MATK (megakaryocyte-associated tyrosine kinase)
